Relaxin receptor 1 (RXFP1)
Therapeutic Target Database, clinical trial target

Gene: RXFP1
Synonyms: Relaxin family peptide receptor 1; RXFP1; Leucine-rich repeat-containing G-protein coupled receptor 7
Class: GPCR rhodopsin
Function: Receptor for relaxins. The activity of this receptor is mediated by G proteins leading to stimulation of adenylate cyclase and an increase of cAMP. Binding of the ligand may also activate a tyrosine kinase pathway that inhibits the activity of a phosphodiesterase that degrades cAMP.

Drugs by highest clinical status
Approval submitted: RLX030 (modulator)
Phase 1: AZD5462
Investigative: ML290 (modulator (allosteric modulator))
